Organism: Caenorhabditis elegans
Source: WormEnrichr library GO Biological Process AutoRIF Predicted zscore
Set type: genes predicted for the term from their co-expression with genes already linked to it

Genes (199):
aagr-1, abt-4, AC3.5, acl-7, acox-1.4, acs-5, act-5, ads-1, adt-2, ampd-1, amt-4, apy-1, asp-5, atn-1, B0303.11, bar-1, bas-1, bcat-1, bcc-1, bgal-2, C01B10.3, C05D12.3, C05D2.8, C14H10.3, C18B2.5,
C23H3.2, C26B9.5, C29F3.7, C31H5.6, catp-5, catp-7, cest-31, cest-32, cest-4, cest-9.2, cgr-1, clec-160, clec-56, clec-57, clec-84, clh-1, cnnm-2, cpna-1, cpz-2, csq-1, ctsa-1.1, ctsa-2, ctsa-3.1, dapk-1, dct-6,
dec-7, dhcr-24, dhs-3, dod-19, drh-2, dsc-4, eat-17, enpp-1, eppl-1, ets-4, exc-15, F07A11.4, F09B12.3, F16F9.4, F32B5.6, F35C8.5, F38B6.4, F41C3.2, F47G3.1, F55H12.3, F56D5.6, F56F10.1, fard-1, fbl-1, fshr-1,
gba-1, gcp-2.1, gei-1, ges-1, glt-1, gon-1, got-1.2, H10D12.2, H43E16.1, haf-4, haf-9, hir-1, hmit-1.3, hpd-1, hpo-34, hpo-6, hrg-11.3, hrg-11.4, hum-8, hyl-2, ifb-2, ifo-1, inx-16, ipla-7, irg-7,
itr-1, itx-1, ivns-1, kcc-1, kcc-2, klf-1, klp-4, kola-2, kola-5, lfe-2, M04C3.1, mans-2, maph-1.1, math-20, math-26, math-3, mct-3, mct-4, mop-25.1, mrp-1, mrp-3, mth-1, mua-6, mxl-3, ncr-1,
nep-17, nep-22, nhr-27, nhr-45, nhx-8, nrfl-1, nspg-10, oat-1, pacs-1, pbo-4, pcp-1, pcp-2, pcp-3, pcp-4, pept-1, pes-7, pfas-1, pgp-3, pgp-9, plc-2, pmp-4, pod-2, ptr-13, ptr-14, ptr-21,
ptr-24, ptr-8, R07E3.1, R09H10.5, R10H10.3, rskn-2, scav-1, slc-36.2, sma-10, sma-5, smp-2, spin-1, sptl-2, srap-1, strt-10, T02C5.1, T16G12.1, T21C9.6, T28F3.8, tdo-2, tep-1, tmem-135, tps-2, trak-1, tre-3,
tre-4, tyr-4, tyr-6, ugt-17, ugt-21, ugt-58, vha-20, vha-6, W07G4.5, xdh-1, Y102A11A.3, Y16B4A.2, Y32F6A.4, Y38F2AR.12, Y43C5A.2, Y47G6A.5, Y54F10AM.8, Y70G10A.3, Y7A5A.1, zipt-2.1, ZK121.2, ZK1290.13, ZK470.2, zmp-4

Gene set: transition metal ion homeostasis (GO:0055076)
